microRNA set: GO0004952 dopamine receptor activity
Species: Mus musculus
Database: miEAA, miRWalk GO mature

microRNAs (6):
mmu-let-7d-5p, mmu-miR-124-3p, mmu-miR-19b-3p, mmu-miR-24-3p, mmu-miR-301b-3p, mmu-miR-324-3p
